Relations of Homo sapiens SPEF1 in MSigDB transcription factor motif sets, through Pathway Commons

SPEF1 has its expression controlled by FOXO4; NR2F2; PPARA; RFX1; SMAD1; SOX5; STAT5A; STAT6; YY1.